Organism: Homo sapiens
Source: Probes & Drugs

Targets (19):
- PSMA1 (proteasome 20S subunit alpha 1): cellular pActivity 7.57
- PSMA2 (proteasome 20S subunit alpha 2): cellular pActivity 7.57
- PSMA3 (proteasome 20S subunit alpha 3): cellular pActivity 7.57
- PSMA4 (proteasome 20S subunit alpha 4): cellular pActivity 7.57
- PSMA5 (proteasome 20S subunit alpha 5): cellular pActivity 7.57
- PSMA6 (proteasome 20S subunit alpha 6): cellular pActivity 7.57
- PSMA7 (proteasome 20S subunit alpha 7): cellular pActivity 7.57
- PSMA8 (proteasome 20S subunit alpha 8): cellular pActivity 7.57
- PSMB1 (proteasome 20S subunit beta 1): cellular pActivity 7.57
- PSMB10 (proteasome 20S subunit beta 10): cellular pActivity 7.57
- PSMB11 (proteasome subunit beta 11): cellular pActivity 7.57
- PSMB2 (proteasome 20S subunit beta 2): cellular pActivity 7.57
- PSMB3 (proteasome 20S subunit beta 3): cellular pActivity 7.57
- PSMB4 (proteasome 20S subunit beta 4): cellular pActivity 7.57
- PSMB5 (proteasome 20S subunit beta 5): cellular pActivity 7.57
- PSMB6 (proteasome 20S subunit beta 6): cellular pActivity 7.57
- PSMB7 (proteasome 20S subunit beta 7): cellular pActivity 7.57
- PSMB8 (proteasome 20S subunit beta 8): cellular pActivity 7.57
- PSMB9 (proteasome 20S subunit beta 9): cellular pActivity 7.57

Compound: TP-110
